# H3K36me3_CD4+ CD25- Th Primary Cells

Organism: Homo sapiens
Source: Harmonizome dataset Roadmap Epigenomics Histone Modification Site Profiles
Set type: histone modification site profile
Association: gene-histone modification site profile associations by modification of histone near gene in cell or tissue
Measurement: histone DNA-binding by ChIP-seq

Genes (72):
STPG4, SNORD30, MIR3671, MIR548AD, MGAT2, LOC100130705, MDP1, SNORD11B, POLR2C, OCLM, MIR30E, SNORD124, TNFSF13, MIR4676, SNORD31, LOC100129216, MIR4461, MIR4653, CNTRL, JMJD8, MIR3127, CYCSP52, ZMAT2, SNORD66, LAT,
MIR103A2, AKNA, SNORD119, SNORD97, SCARNA5, SNORD22, CSGALNACT1, MIR877, MIR4730, MIR21, SNORD83A, SNORD15B, SNORD88B, ZNF117, CUZD1, LOC728024, SNORA74B, MIR101-1, RPL19P12, SNORA10, LINC00852, LOC100303749, MIR103B2, MIR4420, RPL36AL,
TSSK4, SEC31B, MIR4685, SNORD42A, MGAT5, UQCRBP1, SNORA67, RPL13P5, SCARNA23, GK3, MIR221, PECAM1, MIR4659B, SLC13A3, MIR5047, MIR4691, IL18R1, SCARNA20, PRKD3, SNORD88A, SNORD4B, MPP7
